Organism: Mus musculus
Source: MSigDB 2026.2.Mm, GO biological process

Members (429):
Abcc8 Abcc9 Abl1 Ace Actn2 Adcyap1 Adcyap1r1 Adora1 Adora2a Adrb1 Adrb2 Afg3l2 Ager Agrn Agt Agtr1a Ahcyl1 Ahr Akap5 Akap6 Akap7 Akt1 Akt2 Akt3 Amigo1
Ank2 Ank3 Ano6 Aplnr Aqp2 Arf1 Arln Arrb2 Asph Atf4 Atg5 Atp1a1 Atp1a2 Atp1b1 Atp1b2 Atp1b3 Atp2a1 Atp2b1 Atp2b2 Atp2b4 Atp2c2 Atp7a B2m Bak1 Bax
Bcl2 Bdkrb1 Best1 Bin1 Bmp4 Bpifa1 Bpifa5 Cab39 Cabp1 Cacna1b Cacna1c Cacna1d Cacna1f Cacna1g Cacna2d1 Cacnb1 Cacnb2 Cacnb3 Cacng1 Cacng6 Calca Calm1 Calm2 Calm3 Calml3
Camk2a Camk2d Capn3 Cask Casq1 Casq2 Casr Catsper1 Cav1 Cav3 Cbarp Cckar Ccl2 Ccl3 Ccl5 Ccr1 Ccr1l1 Cd19 Cd4 Cd63 Cd84 Cemip Chd7 Chp1 Chrna4
Cldn16 Clec4b1 Cnksr3 Cntn1 Commd1 Coro1a Cracr2a Crbn Creb3 Crh Crhr2 Ctnnb1 Cx3cl1 Cxcl1 Cxcl10 Cxcl12 Cxcl9 Cxcr3 Cxcr4 Cyba Dhrs7c Diaph1 Dlg1 Dmd Dmpk
Dnm2 Dpp10 Dpp6 Drd1 Drd2 Drd3 Dspp Dysf Edn3 Ednra Efhb Egf Epb41 Epo Eppin Erln F2 F2r F2rl3 Fbxo11 Fcrl5 Ffar1 Fgf12 Fgf13 Fgf14
Fhl1 Fkbp1a Fkbp1b Flna Fmr1 Fxyd1 Fxyd2 Fxyd3 Fxyd4 Fxyd5 Fxyd6 Fxyd7 Fyn G6pd2 G6pdx Gcg Gck Gimap3 Gimap5 Gja1 Gjc2 Glp1r Gnai2 Gnao1 Gnaq
Gnas Gnb2 Gpd1l Gper1 Gpr35 Gpr39 Gramd2a Grin1 Grin3b Grm6 Gstm7 Gsto1 Hamp Hamp2 Hbp1 Hcrt Heph Hes1 Hfe Homer1 Homer2 Homer3 Hrc Hsd3b2 Hsd3b3
Hsd3b6 Htr2a Icam1 Ifng Igf1 Ikbkb Il13 Il16 Inpp5k Iscu Isl1 Itgb3 Itpr1 Jak3 Jph3 Jph4 Jsrp1 Kcna5 Kcnab1 Kcnab2 Kcnab3 Kcnc1 Kcnc2 Kcne1 Kcne2
Kcne3 Kcne5 Kcnf1 Kcng1 Kcng2 Kcng3 Kcng4 Kcnh2 Kcnip1 Kcnip2 Kcnip3 Kcnip4 Kcnj2 Kcnk16 Kcnmb1 Kcnn2 Kcnn4 Kcnq1 Kcnrg Kcns1 Kcns2 Kel Kif5b Lcn2 Lgals3
Lhcgr Lilra5 Lime1 Lpar3 Lyn Map3k7 Mchr1 Mcub Mettl21c Mllt6 Mrln Ms4a1 Ms4a2 Mtnr1b Mylk Nedd4 Nedd4l Nfatc3 Ngf Nherf1 Nkain1 Nkain2 Nkain3 Nkain4 Nkx2-5
Nol3 Nos1 Nos3 Nppa Npsr1 Ntsr1 Oga Oprd1 Oprk1 Oprl1 Orai1 Osr1 P2rx1 P2rx4 P2rx5 P2rx7 P2ry12 P2ry6 Pacsin3 Pawr Pcsk9 Pde4b Pde4d Pdgfb Pdgfrb
Pdpk1 Per1 Pik3c2a Pik3cg Pkd2 Plcb4 Plcg1 Pln Plp1 Plpp4 Pml Ppp3ca Ppp3cb Ppp3cc Ppp3r1 Ppp3r2 Prkce Prkd1 Prnp Prss8 Psen2 Pten Ptgdr2 Ptger3 Ptgs2
Ptk2b Ptpn22 Ptpn3 Ptpn6 Rangrf Rapgef3 Rcvrn Rem1 Rgs4 Rgs7 Rgs9 Rhoa Ryr2 Saraf Scn1b Scn2b Scn3b Scn4b Scn5a Scnn1b Selenon Serpine1 Serpine2 Sestd1 Sgk1
Sik1 Slc25a23 Slc30a1 Slc30a6 Slc31a2 Slc8a1 Slc8b1 Slc9a3 Slmap Sln Snca Snta1 Snx27 Spg11 Spg7 Spink1 Sptbn4 Sri Stc1 Stc2 Stim1 Stim2 Stk39 Strit1 Sumo1
Tesc Tgfb1 Tgfb2 Thy1 Tlr9 Tmbim6 Tmc1 Tmc2 Tmem168 Tmem38a Tmem38b Tmx1 Trdn Trem2 Trpc1 Trpc3 Trpc4 Trpc6 Trpv2 Trpv3 Tspan13 Tspan18 Tspo Ubash3b Ubqln1
Ubr3 Ucn Ucp2 Usp2 Vdac1 Vdr Vip Vmn2r19 Vmn2r20 Vmn2r21 Vmn2r22 Vmn2r23 Vmn2r24 Vmn2r53 Vmn2r54 Vmn2r55 Vmn2r56 Vmn2r80 Vmn2r81 Wfs1 Wnk1 Wnk2 Wnk3 Wnk4 Wwp2
Xcl1 Ywhae Ywhah Zfas1

Set: GOBP_REGULATION_OF_METAL_ION_TRANSPORT
regulation of metal ion transport
Exact source: GO:0010959
